Organism: Mus musculus (genes given as human orthologs)
Source: Harmonizome dataset Allen Brain Atlas Adult Mouse Brain Tissue Gene Expression Profiles
Set type: tissue
Association: gene-tissue associations by differential expression of gene across tissues
Measurement: gene expression by in situ hybridization

High expression (867):
TES, PRKD3, HACD4, NPY, RPS12, VSIR, TBCK, DIO2, RPN1, WASHC4, FCRLA, AGRP, EIF3I, PLAC8L1, LY86, CLBA1, RPL17, MRGPRX2, FAM78A, ZHX3, THBS1, KDM4C, GPATCH2, CAMSAP1, CRABP1,
SERPINA3, CSTA, NXN, DNAJC11, SAMSN1, SPEF2, XBP1, ITGAM, ERP29, GCA, RPS25, OPN4, BCL2L14, IL17RE, RPL18A, ADAMTS1, PDIA3, RPL10, GATC, KRT8, MKLN1, OXT, CFAP418, ATPAF2, GPR17,
LRPAP1, SST, ZMYM4, ZNF8, RPL19, PARP9, MAEL, CITED1, NT5DC2, ILF3, CRYZ, SCNN1A, EFCAB9, IL4, SSH3, STAT3, ANGPT1, RNH1, TP53RK, ERN1, PLXNC1, RPL35, VIL1, TSN, SND1,
POLQ, SLC68A1, OAS3, COMMD8, RPS3, UFSP1, FRZB, TMEM176B, KCTD14, P4HA2, ACADVL, FSCN3, SLC25A32, SPTLC3, TMED3, SEC61B, C1orf54, CLDN4, RABL2A, DNAH1, BAHCC1, TOM1, PLAGL1, RDH14, ERP44,
AS3MT, RYBP, PCSK1, LZTFL1, PTPRN, ESYT3, TAF9B, PTBP1, FZD5, MANSC1, PLEK2, GPR101, LOC728763, ASB4, EPYC, CDX2, METTL8, INTS8, TAS2R40, LY96, FHL1, SARAF, CTSS, COQ8B, ADISSP,
CTSV, SLC5A9, C14orf119, ISL1, TUB, BTNL2, TSPAN10, SPINT2, RIC1, DNAJB9, PSMB11, REPS1, MCM4, SLC33A1, DYNC2H1, RNPC3, ITGB6, SSR2, UNC45A, GCK, GOLT1A, DDX39A, DNAJC13, KEAP1, SLC6A6,
DDX55, ARHGAP36, SSR1, RPS2, SGPP1, S100PBP, NUBP2, LBX1, ODAD1, CDH2, ADGRG1, SDC4, GTF2H2, RPS7, HUWE1, NFRKB, TTLL8, IL4R, TRO, SLC25A13, ANAPC5, LYRM2, DNAH9, AMY2B, MARCHF7,
RPS11, DCAF7, C2orf68, APOA5, RPL30, RSBN1L, TMEM9, P2RX1, VTI1B, RPS19, SEMA6C, IFT172, CCDC180, SURF4, UPP2, HDAC6, NAA80, GPX3, ATG16L2, ZNF565, EEF1A1, RPL11, CLU, RPL5, PARP8,
PGD, ITK, MYEF2, CELSR3, IFNE, IL17B, C14orf93, PRSS41, CUL7, GJD4, GALM, AGER, GPC3, FBXO10, TRMT1, BRD3, PDGFC, PUSL1, QNG1, RBBP6, CAAP1, TEX9, TMEM176A, SPCS2, ESR1,
PRKN, RPGR, ZMYM3, USP11, TRMT2A, ARRDC1, NR5A1, RPS10, NEU2, THOC3, MZF1, AVP, SDCBP2, CFAP45, RPL37A, OTP, SSBP4, FAM193A, NTRK2, ODAD4, MUC15, HEMK1, MTM1, SIL1, CBX5,
MYCBPAP, P2RY14, NIPAL2, GPLD1, TTC4, ELOF1, MTERF3, ADAT1, NPHP3, ITGB3, G3BP1, GNAI2, DCLRE1B, RPL23, FNDC9, AIMP2, COL4A5, CCDC15, KCNMB1, TOM1L1, E2F2, FAM20B, LSM14A, GDPD2, GTF2I,
NPDC1, NPY1R, TMEM175, GDF9, CRTC3, CLCA2, CFAP52, LRCH2, CLEC1B, ACADS, LRRC36, CD300C, HSPA5, LMBR1, USE1, TXNDC5, NAPEPLD, CNN2, ZCCHC18, NXPE2, ANKMY2, ZFYVE19, METAP2, OMP, SLC17A9,
PLCD1, RPS26, RHBDL1, TAPBPL, SVBP, LOX, RPS21, CDK4, SDC2, ZDBF2, TCTA, GNL3L, HNF4A, ALPK1, SPATA24, DMRT1, LIN54, NKTR, TFCP2, SFT2D2, GOLGA5, ABCD1, NOP58, PCSK1N, LRRD1,
TENT5A, GET1, GSTP1, ITIH3, TMEM185B, APOBEC3B, PRPF3, RANGAP1, PABPN1, BCL2L10, SPINK5, DERL2, PRMT2, GSTZ1, ASTN1, FXYD6, GLP1R, DNAI3, DLK1, CBLN4, CFD, ANKRD10, TEX44, P3H3, GLG1,
DISP3, PRKRIP1, GOLPH3L, CNTF, ZMYM5, COPZ1, ATP13A4, BNC1, TOMM6, CD63, DONSON, PPOX, NSMCE1, CST11, MAGEL2, PLB1, C4orf17, GNB2, BAZ2B, MTNAP1, AHCY, CADM1, AATF, SLIT2, RREB1,
FEZF1, SWI5, DDR1, MORF4L2, BIRC6, GPR171, TNRC6A, PSMD4, PIK3R4, SIGLECL1, CFAP54, CFAP100, CD99L2, IP6K2, HSD3B7, MYCBP, ISLR, DDX39B, DTX3L, LY6H, SPRY1, TP53BP1, ATIC, TNPO1, NCK2,
SLC3A1, POU2F2, SRSF2, FCGR2A, ATP13A5, WDR46, ADAMTS12, MYCBP2, GNS, CALCR, STAT5B, EXOC3, LRRC18, HERC1, MAPK15, STARD3NL, EXOSC2, VKORC1L1, RNF215, SAV1, CA8, GREB1, FADS1, LCA5L, BCL3,
PRKCSH, GPC4, UCN3, CD9, HYAL4, SET, RPS6KA6, MESD, ILK, SGCE, TMBIM6, CD200, TMX1, TSLIG2, USP37, SLC4A5, POMC, ANAPC4, GSX1, LRRC40, CAPRIN2, PARP10, DPP3, EIF2S1, DYNC1LI1,
RNPS1, TXNIP, CLEC4G, COL6A2, KDM5A, RGS1, N4BP2L2, DUOX1, PCDHB14, OR13J1, TAP1, OSGEP, RPL8, POPDC1, PARP12, OAF, LGALS8, OXNAD1, EPM2AIP1, DYNLRB1, RS1, CD8B, KLHDC8B, FCGR2B, GABRQ,
MMAA, TOR1A, DDX19B, VKORC1, SLC35F5, CHORDC1, SRD5A1, PTGER3, IL13RA1, SOX12, MAGEB16, CREB3L2, SECTM1, ITGB1, SLC5A3, LCA5, ZNF551, LAD1, DAPK2, ACSM3, MTHFR, TNIP3, MAP3K19, RESP18, CD93,
RPA3, PEAR1, NAGPA, GRTP1, TIAL1, AFP, LAMA4, STX16, USP24, SAP18, MAP3K21, CRELD2, AMIGO2, SLC35E4, GPR50, CLCC1, CD38, NOL3, GHSR, LIAS, MCM3AP, SLC38A5, AMFR, BIRC5, PECR,
STX3, SAR1A, CFAP410, RYR3, UPF3B, LYRM9, GUCA2A, PPP1R14C, TMEM209, N4BP2, NGB, KIFC2, EDNRA, RPL27A, ERCC3, SSU72, TXNDC11, ALDH9A1, CLCA1, VAT1, KISS1, TRAM1L1, NUCB2, REXO2, TMEM9B,
MIER2, FBXO8, DPM3, EDN2, NKAIN4, ADCY6, LMNA, CYP2J2, HEMGN, ETV4, UHRF1, ECE2, MEST, MARCKSL1, CYP2C8, B3GNT8, YME1L1, MCFD2, IFRD2, TSR3, WSB1, CARTPT, TMEM248, CHMP2A, SLC29A3,
CHID1, ACOT12, CSPG5, TLE2, HAP1, ZCCHC9, MATN4, MIA2, UGT2B28, UTF1, CYP21A2, NDN, TSPAN6, AKR7A2, RFX7, PPM1M, PODXL2, AGPAT5, TRIM63, SSR4, SNRNP70, TRA2B, FZD8, ISCA1, SIX3,
EFNA5, CPA1, TMEM106C, KCNA5, FBLIM1, ALDH4A1, COL5A2, ZNF22, EEF1B2, FGF23, DLX1, COQ4, C19orf44, CCDC78, RCN1, LRRC8D, RCC1, SERPINA1, EXOSC7, GLYR1, DPEP1, TCEA2, CHD1, AGPAT1, RBM4,
PDPN, FIS1, GRB10, DENND3, MARVELD1, NAA15, SGSM1, PSMB4, PDIK1L, NYNRIN, TMEM164, LRP5, CBX7, ZSCAN20, AFF4, POLR2D, SNX3, NR3C1, RIPK3, NCOA4, CCDC82, SLC33A2, MPPED2, BMP15, ALDH1L2,
GABRG3, BTLA, GRHL2, ZNF410, RAD54B, KANSL1, RNASE10, NXF1, KIDINS220, RNF144B, MYD88, TMLHE, PLEKHG6, VMA22, N4BP1, EFHD1, MLC1, SREBF1, RRP7A, TRAFD1, SCG2, MYL6B, DCTD, SLC71A2, KIAA1328,
GINS3, EMG1, GGCX, TRAPPC2L, UMPS, KRT31, GDPD3, DMTF1, BTG3, BAIAP3, IGSF1, ZPBP, CLDN22, KCNE3, UBXN2A, PGR, FRAT1, TMED4, ASL, DLX2, FOXD4, TOMM20, XIRP1, ARMC10, PAN3,
CD5L, PEG10, ORMDL3, EMC6, ME2, SMTN, CCL25, ECI2, QPCTL, HYAL1, CSNK1E, PTS, IRX4, ZNF627, ART5, ADAM29, MICAL3, FUNDC1, ERGIC1, OCSTAMP, HAND1, CDK20, TUBG2, TRIB3, CCDC80,
GABRG1, GARNL3, CUL4B, HSPA13, AKAP8, PLD3, F8, IL17RC, GAL, PLEKHN1, ARHGAP4, HES7, NONO, PARP4, RTL5, SLC35A1, METTL25B, ZFAND6, DENND1A, TRIM45, WDPCP, CCDC77, CGREF1, NAB2, PHYH,
CHIA, RETN, EPCAM, FIGN, MAML3, EGFL7, SLC26A8, SAMD14, MLST8, SLC7A1, RALBP1, GPRASP3, SLC47A1, PELI3, GPS1, RIOK3, RCN2, NCSTN, PTPN6, NMU, RPL14, ATOH1, PXK, GBP7, RNF180,
MIOX, QRFP, POLA1, SLC35B1, HAX1, FSCN2, NSL1, SULT6B1, MTMR10, CMBL, IFT81, IZUMO3, VASH1, MFAP2, SOX2, ZFYVE27, SEC24D, ARL4A, EEF1D, RAD51AP1, RCAN1, SLC15A2, SFI1, ERLIN2, ZNF205,
CACNG1, ARL10, PSMA8, HOOK2, GJB5, OR13A1, CLPSL2, DEGS2, BARHL2, CRIP1, HNRNPD, DLEC1, HIGD1A, SIM1, SLC25A35, ATRAID, SPAG7, RNF139, BUB1, HAUS4, SMS, ADAT2, REST, SFXN1, ANKRD6,
DYNLT4, MAN2C1, FAT4, NATD1, TMEM220, NUP210, CDH26, KIF9, NCAM1, AADAT, C11orf91, RFC4, MOSMO, LZIC, MARVELD3, MEOX2, CNGA4, PAK3, FMO1, CERS5, SENP8, ETS2, ICA1L, TEX11, ARL2BP,
TRIM27, TMC8, GLOD5, BET1L, TRIM28, MGAT1, FRMPD2, CHRM5, C5AR1, RAD51D, RASSF9, SETDB1, MBD6, SLC22A13, ENOX1, PSEN1, WDR62

Low expression (715):
KRT32, PORCN, ANTXR1, SLC75A1, EXPH5, IPO11, EBAG9, PTPRR, ARL14EP, ZFYVE9, HNRNPH2, MRPL41, ZFTRAF1, KCNAB3, MAP3K10, CCDC85B, ESF1, LRIG2, DNAJB14, DHPS, B4GALNT3, MIEF1, ABRA, MBTPS2, TTC19,
C11orf87, CD22, PRSS36, DCUN1D1, TECRL, ANGPTL1, MNAT1, USH2A, KHDC4, ZFAND4, CASP14, UBE4B, FAM163A, ATP5MJ, CHCT1, SCRT1, FGF5, IFNGR2, BCL2L15, NXPE3, TMEM177, TUSC1, NAT8, PRKDC, CDYL,
FBXW9, OR4D5, RNF157, COQ5, MED24, FLT4, COQ6, DAZAP2, ZDHHC8, NLRP12, SMIM7, ATG4C, TRMT2B, S1PR4, TPGS2, SLC25A53, ARHGAP10, FAM163B, AGPS, VAC14, CKM, TP63, RTF2, BLTP3B, VAX2,
STAT2, TAF1B, GRIN2A, BMP5, TMED5, WDR20, CHST14, FKBP8, KLHL12, ADGRF3, SYNDIG1, KCTD15, LRP12, FYTTD1, NDUFV1, CASC3, PIN4, SLC34A3, RAB23, KLRG1, ARC, GSDME, JSRP1, METTL15, SHB,
ANKRD53, ATP5MG, NCBP1, OTOP2, TMC2, KCNJ11, NUDT5, C8orf82, ZCWPW2, ADARB1, CASP16P, MMP10, LCN8, KLHL38, CDC42BPB, YTHDC2, VIPR1, HPS3, TMEM61, FHIP2B, KRT36, XRCC3, ASAP2, NUDT19, PIH1D1,
WDR70, AQP11, VTI1A, NDUFAF4, PSMD13, CLEC4F, MARCHF11, TENT4B, SMG8, BDP1, VGLL1, CTSW, ARID4B, PSMD5, GPR63, ALLC, GPR21, LLPH, RASSF5, SACK1D, PRCP, LPCAT4, DRD3, SLC46A2, PLEKHD1,
SLC25A36, HMGCLL1, CORO6, IKZF2, NKRF, TBC1D9, RMP64, TBX20, USF2, MON1A, UBE2C, CHRNA5, IL27, DELE1, PAK5, NAPG, ZNF583, CCDC43, PKD1L3, SLC12A5, FMR1, SIPA1L3, HAPLN2, DCP2, SERPINB4,
SLC7A8, SAMM50, AMZ1, DHRS3, TSEN2, PIBF1, ZBTB7A, AMDHD1, ZSCAN30, INTS2, PLCH1, PIN1, ZNF382, RNF212, KIAA1217, CAMK1D, PCDHAC2, PTPRE, COG6, HIF1AN, PLCXD3, OR2T8, PIGO, CHCHD1, PEX5L,
KCNJ1, MESP2, NABP1, ANKS1A, SAMD15, ZFAT, INSC, RNASEH2C, EGLN3, SLCO5A1, ASB13, LGI2, ENO3, MUTYH, HELZ, LAMA5, METTL13, ATXN7L3, ZBTB42, RHOT2, CBL, NUDT17, WARS1, TUBE1, SCN1B,
ABCC8, MAP1A, TAAR9, GNB5, NCAPD2, AP1M1, PLPP6, COIL, ORAI2, GCNT3, COQ10A, RCOR1, GOPC, LARP7, THEM6, MRPL52, PRKCB, ZNF526, SDHAF3, ZYG11A, PTK6, NCAPD3, ANTXRL, POLR1E, LETM1,
PDZD7, PSPH, WDR38, THOC7, ACTR6, PRM3, NDUFAF5, RUVBL1, TRDMT1, RNF43, PNPT1, CHCHD7, DHX37, RGS6, XPO5, EXOC6B, TIGAR, DDX1, ATP2B2, SYTL2, SHLD2, TC2N, TTC9, CAPN15, AFAP1,
MICU1, AOC3, CCNI, RP2, HAGH, OFD1, TMEM151B, BRME1, MRTFA, PURB, CBLB, PRAM1, KDM7A, TIPARP, IL40, FANCA, DDX10, SCN1A, ADRA1D, CNST, SURF2, BMP1, ACAD11, YTHDF1, DHX38,
CXCR6, GLT8D2, ZNF665, ASB11, ZNF688, ZNF212, TRIM23, HOXD1, SLC45A4, ENTPD7, PSCA, SH3PXD2A, MOB2, DUSP29, HECTD1, UBAP1, TMEM26, NKAIN1, PPP2R3C, ADAMTS17, CCDC9B, ST3GAL6, KLRD1, OR11L1, TYW5,
PEBP1, SPDL1, CDK11A, ELOA, PIP4K2A, BACC1, MAX, SYT12, RAB6B, PTK7, FITM2, ST3GAL5, SLC25A16, QTMAN, CADM3, OAS2, NUP210L, RHBDD3, SECISBP2L, NKIRAS1, AMER1, NUMB, SF3B4, EID2, HSD17B7,
PDCD10, SCN8A, SGTB, SLC7A2, INSYN1, CYP2R1, DDIT4, C11orf52, BORCS8, TRNAU1AP, PRMT9, SLC9A4, TPD52L2, LRRC14, NRG3, SMCO2, ANKRD12, POLR3G, TAFA4, AHDC1, HAAO, EPOP, IQCJ, HLA-A, CACNG7,
FUT9, MAB21L4, TTLL11, COPS7B, NAA50, IFT20, GBP3, EIF2A, ST6GALNAC3, HS3ST1, SLC36A1, CDH19, FGF21, RPF1, CECR2, GID4, LEMD3, LRFN4, TSKS, BPGM, CA1, PABPC1L, CNNM1, PPM1K, GRAMD1B,
STAP1, DDX19A, PARG, DCAKD, KCNA1, SUPV3L1, GK, PYGO2, LYST, SEMA3E, RNMT, BTBD10, CNOT11, XAF1, C1orf162, ARK2N, PCDHB8, LARP6, PPP1R14A, F5, TTC21B, PRRT3, NDUFA3, TRMO, DHH,
MEX3D, MKKS, SVIL, NAA40, ORC1, AGPAT3, CERK, FBXO31, STX8, IRGQ, FBXO27, PARP1, TP53INP2, ACTR1B, KCNQ2, ABCG1, HHEX, NXPE4, UGT1A6, SPOUT1, INPP5J, EIF5A2, SERINC2, SPTY2D1, KMT5A,
EHD1, POLR3GL, SGF29, RIBC2, ZC3HAV1L, CRYGB, TCEANC, KLK14, MAP1LC3B, PTTG1, SCN4B, KLHDC7A, RECQL, NTNG2, ARAP3, PAIP1, TBC1D5, NOXRED1, DDX47, INO80C, ABHD17A, CADPS, TMEM14A, DIPK1A, HDHD3,
ANO4, TTBK1, KRT16, TJP1, SMCR8, LZTS1, BABAM1, PRDX5, PRAF2, GPR155, BRAF, CDC50B, PXMP2, CRIP3, TRNP1, WDR91, CD164L2, DDHD2, RBM20, LIN52, NIPA1, FBXO7, SLC10A3, SLC41A2, SLC24A2,
OTOG, H1-0, PIGA, SORT1, RSPO3, ZNF707, MINDY3, KPNA6, RANBP17, TLR5, IER5, AKR1C3, CCDC102A, ZBTB45, PIGQ, FCAMR, FNDC5, MYPOP, NAIF1, PAQR4, ATP2A2, CHMP2B, PPP2R5E, TUFM, SRPK1,
ERI1, UBE2B, NIT1, TEDC1, EHD3, ME3, SEC23IP, ZNF367, WSB2, NPEPL1, SLC6A17, PPM1J, UBR7, TPRG1, TBL1XR1, SPN, FUT1, MSH2, MICU3, PARD6A, CPPED1, PDCD11, CPLX1, GRK1, AP3S2,
PRDM5, PDE4A, PHF10, PPP2R2D, MARCHF5, AOPEP, SIN3A, THSD7A, LOC101928220, EIF1AX, SUDS3, PDE11A, NUBP1, TRIM14, PGBDF, OVOS2P, SACK1G, PATL1, TSPO, BLNK, C4orf36, HHATL, CAPN3, WASHC3, CACNB4,
GALNTL5, SLC35D3, GNAL, SMIM1, CELSR2, GOT2, FBXO34, SEPHS1, CYTH1, PLIN3, RASSF3, COL14A1, KIRREL1, SLX4IP, ALG10, PGP, RTP4, TAS2R38, FGF12, NDUFA9, GLS2, PRKCZ, PARP2, RIMS1, TP53BP2,
POLH, STARD6, YPEL5, LYSMD1, RNF19A, MPC1, FUT2, YIPF1, BNC2, DVL3, SLC25A37, COX11, RAP1GDS1, MSRB1, CCDC87, RAB2B, CFAP141, NACC2, FOXN2, MBLAC2, ARPP19, MLLT10, ACBD5, DNMT3L, UBE3C,
JAK1, CENPU, CEP76, CDK8, KLF8, KRT23, UBALD2, PAQR9, UBE2M, TAMM41, ARSA, DDX21, IQGAP3, ARMC6, SDR9C7, DFFB, IKBKG, LIN7B, LOC100505767, SLC30A5, DIP2C, NOL8, GTPBP3, PRPF40B, ST8SIA1,
AMPH, PGCKA1, HS6ST1, AP3S1, FAM91A1, TMEM243, RHOT1, OSGIN2, STAP2, TACC3, CHCHD5, PLEKHG4, WDR19, NAT9, MGST3, LNX1, PTCD3, SUGT1, MRPS33, NUP133, PIGW, KCNA2, TAX1BP3, IPO7, TRIM65,
TYW1, SLC9D1, ATP5F1D, ZNF322, DBNDD2, PRSS35, TM6SF1, NPVF, CUL9, CATSPERZ, VIRMA, MBD1, KCNC3, COXFA4, HPD, IL12A, SRARP, PPP1CB, KRT75, MARK1, FANCG, TMEM151A, EMC4, CCR1, MPHOSPH8,
DIO3, RWDD1, ANKIB1, EPHA10, PTGES, TRAK1, TMCC2, MECR, SPIN4, RASGEF1B, IMPA1, NOX1, GDF7, SFMBT2, GRIN1

Gene set: Periventricular zone
